MCM3
Homo sapiens, miEAA, NPInter mature

microRNAs (53):
hsa-miR-106a-3p hsa-miR-106b-3p hsa-miR-1238-3p hsa-miR-130b-3p hsa-miR-141-3p hsa-miR-17-3p hsa-miR-186-3p hsa-miR-204-5p hsa-miR-20a-3p hsa-miR-20b-3p hsa-miR-21-3p hsa-miR-211-5p hsa-miR-214-3p hsa-miR-302a-3p hsa-miR-302b-3p hsa-miR-302c-3p hsa-miR-302d-3p hsa-miR-302e hsa-miR-372-3p hsa-miR-373-3p hsa-miR-4256 hsa-miR-4261 hsa-miR-4270 hsa-miR-4279 hsa-miR-4314
hsa-miR-495-3p hsa-miR-512-3p hsa-miR-516b-3p hsa-miR-518a-3p hsa-miR-518c-3p hsa-miR-519d-3p hsa-miR-520a-3p hsa-miR-520b-3p hsa-miR-520c-3p hsa-miR-520d-3p hsa-miR-520e-3p hsa-miR-520g-3p hsa-miR-520h hsa-miR-526b-3p hsa-miR-527 hsa-miR-532-3p hsa-miR-543 hsa-miR-548q hsa-miR-548u hsa-miR-550a-5p hsa-miR-570-3p hsa-miR-575 hsa-miR-582-3p hsa-miR-589-3p hsa-miR-616-3p
hsa-miR-888-3p hsa-miR-93-3p hsa-miR-942-5p
